Relations of Homo sapiens TMEM126B in MSigDB transcription factor motif sets, through Pathway Commons

TMEM126B has its expression controlled by ATP12A; CDX2; CEBPA; CRX; HNF1A; MEIS1; MSX1; NF1; NFIL3; PDX1; POU1F1; REPIN1; SPZ1; SREBF1; ZBTB14; ZIC1.